Organism: Rattus norvegicus
Source: PathWhiz, Enrichment Map gene sets
Note: members projected from human orthologs

Genes (14):
Aldoa, Eno1, Fbp1, G6pc1, Galm, Gpi, Hk2, Mdh2, Mpc1, Pank4, Pck1, Pgam2, Slc25a11, Tpi1l2

Pathway: Glycogen Storage Disease Type 1A (GSD1A) or Von Gierke Disease
Identifier: PW121967
